# abnormal olfaction

Organism: Rattus norvegicus
Source: Rat Genome Database, Mammalian Phenotype annotations

anomaly in the ability to smell

Genes whose perturbation gives this phenotype (1):
- Adcy3 (adenylate cyclase 3): PMID:2255909

Identifier: MP:0001984
Parent terms: is a abnormal olfactory system physiology
